RNA polymerase I transcription regulatory region sequence-specific DNA binding
Candida dubliniensis CD36, Gene Ontology annotations

Binding to a specific sequence of DNA that is part of a regulatory region that controls the transcription of a gene or cistron by RNA polymerase I.

Identifier: GO:0001163
Parent terms: is a transcription cis-regulatory region binding
Aspect: molecular function
Evidence codes: IEA electronic annotation

Genes annotated directly (1):
- POL5 (DNA-directed DNA polymerase): enables, IEA
